Organism: Drosophila melanogaster
Source: FlyEnrichr library GO Biological Process GeneRIF Predicted zscore
Set type: genes predicted for the term from their co-expression with genes already linked to it

Genes (54):
robo1, sinu, ed, bowl, drl, emc, ft, sd, hbs, Sema2b, ihog, Eph, Dlish, robo2, tara, Cirl, heph, Tollo, Nrx-IV, Lac, esn, nkd, Psi, 18w, shg,
wnd, dally, ds, Src42A, HnRNP-K, Wnt5, trn, Inx3, Ser, aPKC, msl-2, Fas3, fz2, ec, Ada2a, tkv, TBPH, Acn, N, fj, Toll-7, Inx2, exd, PlexB, pod1,
Gli, ci, AGO1, uif

Set: regulation of embryonic pattern specification (GO:1902875)
